# CML-T1

Organism: Homo sapiens
Source: Enrichr library DepMap WG CRISPR Screens Broad CellLines 2019
Set type: genes whose CRISPR knockout reduces the fitness of a cancer cell line
Resource: https://depmap.org/

Genes (353):
ABL1, ACSL3, ADAMTSL4, ADAT3, ADSS2, AGAP1, AGBL4, AK2, ALAS1, ANKH, ANKRD22, ANKRD24, APC, APIP, ARHGAP45, ARMC5, ASB6, ASPHD1, ASPHD2, ATG13, ATG2A, ATG4B, ATP1B3, ATP23, ATP5F1A,
ATXN7L3, BAK1, BCDIN3D, BCL11B, BORCS7, C17orf58, CA12, CALCB, CAPN1, CARS2, CBFB, CCDC124, CCDC180, CCDC184, CCDC6, CCDC85A, CCL5, CCND3, CCNL2, CCR5, CCSAP, CD1D, CD300LD-AS1, CD58, CDK8,
CELF2, CHKA, CHRND, CHTOP, CIB4, CMIP, CNOT11, COA5, COA6, COG6, COMMD10, COQ5, COX10, COX11, COX16, COX18, CPNE5, CTDNEP1, CUL7, CUL9, CYBRD1, CYP4F11, DCAF15, DCAF6, DDN,
DFFB, DGCR6, DLST, DMKN, DMRTA2, DNAJC19, DNAJC2, DNM3, DOCK8-AS1, DOLPP1, DPH5, DUOX2, EAF1, EDEM2, EEF1E1, EFCAB13, EGR4, EID2, EMC2, ENKD1, EPSTI1, ESCO2, ETNPPL, F3, FA2H,
FAHD2B, FAM76B, FBXO42, FBXW7, FIS1, FLII, FMO5, FOXRED1, GAB2, GART, GATA3, GATAD2A, GCLM, GFOD2, GFPT1, GNG3, GOLGA6D, GOLGA6L6, GPAT2, GPR61, GTF2A1L, H2BC10, H2BC15, H2BC21, H3C1,
H3C2, H3C7, H4C12, HACL2, HAPLN4, HES3, HES5, HEXIM1, HLA-DQB2, HMGCL, HOXC4, HSD17B4, HSPA8, IDH3A, IL22RA1, INO80B, INTS12, ISOC1, ISYNA1, ITGA4, JOSD1, JPH4, KCNJ4, KDSR, KIF20A,
KIF2C, KMT2D, KRAS, KXD1, LARP4, LCMT1, LCTL, LEMD3, LIG3, LIN52, LLPH, LMAN2, LRP1B, LRP4, LRP8, LRRC10B, LRRC75A, LRWD1, MAD2L1BP, MATK, MBD2, MED31, MEMO1, MIIP, MINDY2,
MIX23, MPHOSPH6, MRPL23, MRPL51, MS4A5, MSL1, MT2A, MTRF1L, MXRA7, NAA30, NAAA, NAMPT, NAV1, NBPF15, NCOA4, NDUFB5, NDUFS3, NFE2L2, NGDN, NISCH, NPPC, NSUN4, NTF3, NUMB, OAT,
OAZ1, OGDH, OR2A5, OR4N2, OR4S1, OR6B3, OR7G3, OR8A1, ORAI3, OSBP, OSBPL7, P3H1, PAFAH1B2, PAICS, PASK, PCDHA4, PCED1B, PCNX3, PDCD6IP, PDS5A, PDZK1IP1, PFAS, PGPEP1, PHOSPHO1, PI4KB,
PIP5K1A, PISD, PITRM1, PLEKHN1, PMM2, PNKD, PPIAL4G, PPME1, PPP1R14B, PRKACG, PSMF1, PTAR1, PTDSS1, PXN, RAC3, RAMAC, RBP3, REEP1, RFK, RHBDF1, RHBDL1, RIF1, RIPK3, RMND5A, RNASEK,
RNF138, RP1L1, RPIA, RPL13A, RPP25L, RPS6KA2, S1PR4, SAA1, SCRT1, SECISBP2, SEPHS1, SGPP1, SHC1, SIVA1, SLC16A5, SLC17A9, SLC1A5, SLC22A25, SLC25A1, SLC25A22, SLC25A28, SLC2A1, SLC34A3, SLC35G6, SLC4A5,
SLC9D1, SMAD6, SNX5, SORBS3, SP5, SPACA9, SPDYE1, SPINT2, SPPL2C, SPTSSA, SRD5A3, SRRD, SSH1, STAMBP, STAT4, STK11, STPG2, STRA13, SUCLG1, SUOX, TADA1, TADA2B, TAF13, TCFL5, TEKT4,
TEPSIN, TFPT, TGFBRAP1, TJAP1, TM7SF2, TMEM223, TMEM278, TMEM97, TNFRSF8, TOM1, TOX, TPK1, TPM3, TPTE2, TREML2, TRIM65, TRNP1, TSC2, TSLIG3C, TSR3, TSSK6, TUBB6, TWF1, TYMS, TYSND1,
UBE2F, UBE2O, UCHL5, ULBP2, UMPS, UNC5CL, UQCC1, UQCC2, USE1, USHBP1, USP21, UXS1, VAV2, VPS37B, WARS2, WASHC3, WASHC5, WBP1L, WDTC1, WWTR1, YTHDF2, YWHAZ, ZBTB39, ZFP36L2, ZNF469,
ZNF705A, ZNF714, ZNF793
